GO term: tRNA (cytidine(32)-2'-O-ribose)-methyltransferase activity
Species: Pseudomonas aeruginosa PAO1
Database: Gene Ontology annotations
Description: Catalysis of the reaction: cytidine(32) in tRNA + S-adenosyl-L-methionine = 2'-O-methylcytidine(32) in tRNA + S-adenosyl-L-homocysteine + H+.
Identifier: GO:0106339
Synonyms: tRNA (cytidine 32-2'-O)-methyltransferase activity; tRNA (cytidine(32)-2'-O)-methyltransferase activity
Parent terms: is a tRNA (cytidine) methyltransferase activity
Aspect: molecular function
Evidence codes: IEA electronic annotation

Genes annotated directly (1):
- PA3817 (methyltransferase): enables, IEA
